# nuclease activity

Organism: Aspergillus nidulans FGSC A4
Source: Gene Ontology annotations
Aspect: molecular function
Evidence codes: IEA electronic annotation

Catalysis of the cleavage of ester linkages within nucleic acids.

Genes annotated directly: enables, IEA (27):
ANIA_04736, ANIA_07977, ANIA_00076, ANIA_02616, ANIA_03035, ANIA_08648, ANIA_10256, ANIA_02670, ANIA_05188, ANIA_02635, ANIA_10649, ANIA_00556, ANIA_06678, ANIA_02661, ANIA_10625, ANIA_01508, ANIA_05253, ANIA_02711, fen1, ANIA_10632, ANIA_05216, ANIA_04289, ANIA_00368, ANIA_03186, ANIA_02724,
ANIA_10846, ANIA_03980

Further genes annotated to more specific terms (91):
ANIA_00040, ANIA_00126, ANIA_00141, ANIA_00190, ANIA_00242, ANIA_00437, ANIA_00604, ANIA_00730, ANIA_00951, ANIA_00967, ANIA_00968, ANIA_00997, ANIA_01474, ANIA_01519, ANIA_01564, ANIA_01723, ANIA_01943, ANIA_02185, ANIA_02252, ANIA_02437, ANIA_02457, ANIA_02713, ANIA_03367, ANIA_03471, ANIA_03629,
ANIA_03652, ANIA_03653, ANIA_03657, ANIA_03947, ANIA_04087, ANIA_04357, ANIA_04425, ANIA_04631, ANIA_04964, ANIA_05001, ANIA_05040, ANIA_05114, ANIA_05227, ANIA_05408, ANIA_05471, ANIA_05680, ANIA_06088, ANIA_06251, ANIA_06316, ANIA_06682, ANIA_06728, ANIA_06822, ANIA_06966, ANIA_07094, ANIA_07298,
ANIA_07325, ANIA_07566, ANIA_07628, ANIA_07736, ANIA_08055, ANIA_08253, ANIA_08255, ANIA_08713, ANIA_08794, ANIA_09151, ANIA_09207, ANIA_10348, ANIA_10555, ANIA_10784, ANIA_10865, ANIA_10962, ANIA_10978, ANIA_11052, ANIA_11160, ANIA_11224, ANIA_11332, ANID_20006, ANID_20015, ANID_20016, ccr4,
dcl2, ireA, lcl3, mus81, pan2, pol2, prp8, rai1, rat1, rex3, rex4, rny1, slx1, slx4, ssdA, ysh1

Identifier: GO:0004518
Parent terms: is a catalytic activity, acting on a nucleic acid
Child terms with annotated genes: endonuclease activity (91); exonuclease activity (34); DNA nuclease activity (34); RNA nuclease activity (75)
